UTP4 (Saccharomyces cerevisiae): relations recorded in curated interaction databases

UTP4 interacts with AFG3 (IntAct) [PMID 16429126]; BMS1 (IntAct/BioGRID) [PMID 16429126, 21724601, 22431976]; CCT2 (IntAct) [PMID 19536198]; CDC10 (IntAct/BioGRID) [PMID 11805837]; EMG1 (IntAct/BioGRID) [PMID 16429126, 22431976]; ESF1 (IntAct/BioGRID) [PMID 14690591, 16429126, 18467557]; FAF1 (IntAct/BioGRID) [PMID 16762320]; GBP2 (IntAct) [PMID 16429126]; IMP3 (IntAct) [PMID 16429126]; IMP4 (IntAct/BioGRID) [PMID 16429126, 22431976]; KRI1 (IntAct/BioGRID) [PMID 16429126, 22431976]; KRR1 (IntAct/BioGRID) [PMID 11805826, 12150911, 16429126, 22431976]; LTV1 (IntAct) [PMID 16429126]; NAB2 (BioGRID) [PMID 19840948]; NOB1 (IntAct/BioGRID) [PMID 16429126, 22431976]; NOC4 (IntAct/BioGRID) [PMID 12150911, 16429126, 16554755, 22431976, 28244370, 29361028]; NOP14 (IntAct/BioGRID) [PMID 16429126, 22431976]; NOP56 (IntAct) [PMID 16429126]; NOP58 (IntAct/BioGRID) [PMID 12068309, 12150911, 16429126, 21558325]; NOP9 (BioGRID) [PMID 17956976, 22431976]; PNO1 (IntAct/BioGRID) [PMID 16429126, 22431976]; PWP2 (IntAct/BioGRID) [PMID 11805826, 12150911, 16429126, 21724601, 22431976]; RAD1 (IntAct/BioGRID) [PMID 11805837]; RCL1 (IntAct/BioGRID) [PMID 16429126, 22431976]; RPF2 (IntAct) [PMID 23788678].
UTP4 interacts with RPL36A (IntAct) [PMID 16429126]; RPS13 (IntAct) [PMID 16429126]; RPS17A (IntAct) [PMID 16429126]; RPS17B (IntAct) [PMID 16429126]; RPS3 (IntAct) [PMID 16429126]; RRP12 (IntAct/BioGRID) [PMID 16429126, 21482668]; RRP9 (IntAct/BioGRID) [PMID 12150911, 16429126, 22431976]; SNU13 (BioGRID) [PMID 22431976]; SSA1 (IntAct/BioGRID) [PMID 19536198]; SSA2 (IntAct) [PMID 16429126]; TOM1 (BioGRID) [PMID 27552055]; TSR1 (IntAct) [PMID 16429126]; UTP11 (BioGRID) [PMID 22431976]; UTP15 (IntAct/BioGRID) [PMID 12150911, 14759368, 16429126, 16554755, 22431976, 25501974]; UTP18 (IntAct/BioGRID) [PMID 11805826, 12150911, 16429126, 18467557, 22431976]; UTP20 (IntAct/BioGRID) [PMID 16429126, 21724601, 22431976]; UTP23 (BioGRID) [PMID 22431976]; UTP6 (IntAct/BioGRID) [PMID 12150911, 16429126, 22431976].
UTP4 is in a complex with UTP15 (IntAct) [PMID 14681455, 27354316, 27980088].